Organism: Homo sapiens
Source: ChEA3 tissue library, cervix
Content: genes co-expressed with the factor in samples of this tissue

Co-expressed genes (300):
SIRPA, STEAP2, SMIM3, STAM2, ITGA4, TMCC3, CRYBG1, VPS4B, SYPL1, ARPC2, AKT3, CHMP3, NHSL1, RALA, CDC42, PRDM2, POPDC1, PTPN1, CHMP2B, ARL4C, EIF5A2, GCNT1, MBNL1, ELK3, PALM2AKAP2,
ADAM19, ANXA1, RAB7B, GTF2A1, ETS1, ACTR3, CAMK2N1, PCDHGC3, ABI1, SQOR, XRN2, FUT8, ZNF518B, CDC42EP5, CLIP4, NAA20, PAK2, B3GALNT1, ZNF354C, CTSH, GUCY1B1, GNAQ, FRMD4A, TWSG1, FAM111A,
PRNP, ARF6, SEPTIN7, CNTNAP3P2, MMP1, SNX6, RAB2A, CAP1, HTR7, B3GNT5, LRATD1, DNAJC3, MTMR6, RAB22A, LPAR3, CYGB, OSBPL8, GALC, EMP1, LRRC8C, MCC, TCF7L1, KLF7, INPP4B, TMEM230,
PLTP, SELENOT, ARRDC4, RAC2, CYYR1, DSE, FRMD6, PCYT1A, SPCS3, ATP8B1, RADX, ZNF93, SLC2A9, GRIP1, NRIP3, GRHL2, LAMP2, GPR176, PCDHGC5, PTHLH, MTSS1, GNA15, TAF1B, GJB2, ANTXR2,
INSYN2B, PCDHA11, AFAP1L2, GALNT4, SCOC, INAVA, CAV1, DYNC1I2, MACC1, TBX18, RNF152, EHF, HMGB1, ENC1, RSPRY1, MBOAT2, PCDHB6, EMB, DKK1, ALCAM, FBXL21P, ARHGAP20, CCND2, XDH, TP63,
OPTN, IL36R, ACTR2, CORO1C, ZNF542P, DDX6, DLL1, NTM, ZFP28, PPARD, ANXA5, DUSP10, PTPN12, ATP6V1D, WDFY1, MAGEE1, GALNT14, LGALS8, ELOVL4, CDC50B, MAP4K4, SLFN13, PCDHAC1, SRC, FEZ1,
EDNRA, EVA1A, LUZP1, STEAP1, FHOD3, TMEM255B, TRAM1L1, PAFAH1B2, SLC44A1, GM2A, MLF1, CDH1, APCDD1L, VSTM2L, EDARADD, NHLRC1, FAM3C, THBD, RPL12P38, PCDHGB5, MMP14, CDH3, CCBE1, PTMA, HS3ST3A1,
SREK1IP1, BNC1, EFNB1, SFTPD, INHBA, CPNE3, ANAPC13, COL17A1, SMIM43, BTBD10, SRPX, SDR42E1, GALNT3, RPL29P19, TMBIM1, MACROH2A2, UBE2N, RBM46, ZFP36L1, C1orf21, LGALS1, KCTD8, ENTPD3, SERPINB7, CAB39,
ZSCAN23, NIN, PLPPR5, MICOS10-NBL1, YWHAZ, GPR150, VPS26A, KPNA3, TRIP11, IL13RA2, RP11-382A20.3, RALB, DZIP1, S100A10, JAK2, BCL11A, PSEN1, ESRP1, PTBP3, RPS4XP22, FBLIM1, ELF1, SNX18, TFPI2, TMEM171,
ANXA2, CMTM6, MAP9, STEAP1B, SLC26A7, EVC2, OVOL2, CCDC8, ALDH1A3, BCAP29, SEC62, CALM1, PBDC1, FLRT2, ERVMER34-1, CAV2, HIF1A, CD44, ITGA6, EHD3, GSTP1, BEX2, KRT6A, P2RY2, STX7,
CNTN1, WIF1, C3orf38, RAMP2, NTNG1, SGCB, PDPN, S1PR1, RAB38, ZDHHC20, KRT5, TRNP1, MAML2, SLC52A3, TACSTD2, DUSP11, TMED10, FAM3C2P, SUSD6, ZNF658, PIK3R1, ZNF879, DENND2D, IGF2BP2, RPL7AP28,
MSANTD3, LPCAT2, MDFI, PRKAG2, BNIP3P17, ZFP30, CTCFL, ARHGAP29, MOB3B, IFI27L2, CLDND1, SOX9, CTNND1, SNN, ASIC2, PDLIM4, RIN2, HK1, CDS1, UFM1, ZNF85, RP11-163O19.8, SOX15, SNRPB2, GCK

Transcription factor: ZHX2 (zinc fingers and homeoboxes 2)
